Organism: Homo sapiens
Source: GenCC gene-disease validity submissions

Genes (7):
- COQ7 (coenzyme Q7, hydroxylase): strong (autosomal recessive, ClinGen) PMID:36454683 PMID:37170631
- DYNC1H1 (dynein cytoplasmic 1 heavy chain 1): definitive (autosomal dominant, ClinGen) PMID:21820100 PMID:22459677
- FBXO38 (F-box protein 38): moderate (autosomal dominant, ClinGen) PMID:24207122 PMID:34103343
- SETX (senataxin): definitive (autosomal dominant, ClinGen) PMID:9497266 PMID:12023320
- BAG3 (BAG cochaperone 3): limited (autosomal dominant, Ambry Genetics)
- WARS1 (tryptophanyl-tRNA synthetase 1): limited (autosomal dominant, ClinGen) PMID:28369220 PMID:31069783; definitive (autosomal dominant, G2P) PMID:28369220 PMID:31069783
- BSCL2 (BSCL2 lipid droplet biogenesis associated, seipin): definitive (autosomal dominant, ClinGen) PMID:15242882 PMID:15732094

Disease: distal hereditary motor neuropathy
Identifier: MONDO:0018894
